# HOXB4 (homeobox B4)

Organism: Homo sapiens
Source: ChEA3, GTEx co-expression library
Content: the 300 genes whose expression follows the factor's most closely across GTEx samples

Co-expressed genes (298):
HOXB3, HOXB2, HOXA4, SEMA3A, MYL6, FENDRR, FOXF1, SMTN, HOXA3, STON1, HOXA2, MRGPRF, NRP2, LIMS2, FOXF2, MYLK, TGFB1I1, PGM5, ANTXR2, SYNM, PARVA, ROR2, MEIS1, EML1, KANK2,
PIEZO1, KCNMB1, DHX35, TACR2, FOXP2, ITGA1, RBPMS, WWTR1, PPP1R12A, HAND2, FOXP1, TEAD3, BTC, HOXB-AS3, KITLG, PLEKHO1, ATP2B4, ANKS1A, CCDC69, RAP1A, ILK, CALD1, ACTN1, HAND2-AS1, EMILIN1,
ABL1, CNN1, GLP2R, SRF, PDLIM7, TTC23, ATF4, PRICKLE2, KCNQ4, ADAM33, MYH11, PLA2G2C, CORO1C, CACNA1H, ACTG2, FERMT2, STON1-GTF2A1L, BAG2, SYDE2, PDE5A, HOTAIRM1, LBR, TEAD2, UNC45A, TPCN2,
NKX6-1, GJC1, LPP, DPYSL3, PDZRN3, GPC4, DCHS1, EPHA7, PALLD, SORBS1, DDR2, SEMA3E, TLN1, RRAS, TNFSF12, TES, MYOCD, USP12, NKX3-2, COL4A6, SSC5D, BOC, LZTS2, TNRC18, CCDC102A,
EHD2, GTF2A1L, LAMA4, LMOD1, ADH5, ANO6, TRIOBP, SPOP, FGL2, PGM5P4-AS1, COL6A1, COL4A2, NME4, VCL, CLMP, DPT, MYL9, MRGPRF-AS1, SLC29A1, TBC1D1, TSPAN2, EHBP1L1, SYDE1, TUBB6, ABCC1,
MARVELD1, MSRB3, PPP1R12C, HS1BP3, SCMH1, KLHL42, FAM138B, STX2, BCHE, RSPO3, COL4A5, DES, BMP3, CAVIN1, ADAMTS9-AS1, KIF7, ARHGAP10, KCNMA1, CTDSP2, MAMDC2, COL6A2, PRUNE2, ARHGEF25, SACK1D, TACC1,
ADAMTSL4, LINC01798, LINC00857, ARHGEF26, ZEB1, SAE1, SETD1B, PTGFRN, SLMAP, ERVFRD-1, PPP1R12B, MYO1C, CACNA1C, S1PR3, ARMC9, ZNF503, AFAP1, AIDA, UBE2Q2, CYSLTR1, ZNF219, SEMA3C, GUCY1A1, FBXO30, LINC01082,
FBXL12, KLHL23, LINC01695, CPXM2, LINC02268, HOXB-AS1, NT5DC3, GOLPH3, METTL24, MYADM, DORIP1, AOC3, CSRP1, HOXB5, SELENOM, DCP1B, CNTNAP3B, SUPT20HL1, TOR1AIP1, JPH2, PHF19, LAMA5, WLS, RRP8, SVIL,
LCMT1, MAF1, TRMT61A, ESYT1, SERTAD4-AS1, GEM, BMPR1A, HDAC7, ADAMTSL3, PACERR, INPP5B, COMMD6, DNAJC13, NIBAN1, GBP2, FNBP1, MUS81, TMEM9B, PDLIM4, RTL3, TMEM109, DENND2B, F2RL2, RASSF3, CC2D2A,
TPBG, TRPC6, DISP1, NTN1, TRIM47, NBN, SMC2-DT, LRRFIP1, MAB21L2, OSR1, CCDC50, PKIG, MED22, MICA, HSPG2, DMPK, SLC4A7, PLEKHA8P1, NSMCE4A, PICK1, SLIT2, DEFB124, CHRM3, FBXL22, RNF216-IT1,
OSBPL5, LSM11, RBMS1, SYNPO2, TSHZ3, WDR1, PTPN12, HIF3A, NFATC4, AKT1, ATL2, CLCN3, SIRT3, PFN1, SLC12A4, VIP, HMGN4, NEK9, LINC01266, DVL3, RAB23, LINC01581, SAXO6, PELO, ANGPTL1,
INPPL1, PML, SPEG, WNT5B, SOD3, MIR3164, CRTAP, LRRN4CL, A2M-AS1, HMCN1, RGS2, PTBP2, FZD7, BMP1, LINC01987, ADAMTSL1, MLST8, MID1, HMG20B, RAB34, TRAF5, DIP2C-AS1, YWHAE
